# PMC3068163__F1

Organism: Homo sapiens
Source: Harmonizome dataset PFOCR Pathway Figure Associations 2023
Set type: pathway

Melanoma Molecular Disease Model (Pathway Figure Optical Character Recognition, )

Genes (13):
BAD, BAX, BID, BRAF, CDK4, CDK6, GNA11, GNAQ, MDM2, MITF, MTOR, NRAS, PTEN

Study: PMC3068163
Link: https://pfocr.wikipathways.org/figures/PMC3068163__F1.html
